Organism: Homo sapiens
Source: DSigDB
Evidence: ChEMBL activity

Targets (4):
- ALDH1A1 (aldehyde dehydrogenase 1 family member A1): Potency 31622.8 nM
- CYP3A4 (cytochrome P450 family 3 subfamily A member 4): Potency 15848.9 nM
- NFE2L2 (NFE2 like bZIP transcription factor 2): Potency 259.3 nM; Potency 183.6 nM
- NPSR1 (neuropeptide S receptor 1): Potency 2511.9 nM

Compound: Medroxyprogesterone acetate
